# chemical compound accumulation: increased (lanosterol)

Organism: Nakaseomyces glabratus CBS 138
Source: Candida Genome Database phenotype annotations

Genes whose perturbation gives this phenotype (1):
- ERG11 (sterol 14-demethylase): repressible, haploid, classical genetics, with doxycyclin (repressing conditions) PMID:11600353

Parent terms: is a chemical compound accumulation: increased
